positive regulation of Schwann cell differentiation
Gallus gallus, Gene Ontology annotations

Any process that activates or increases the frequency, rate or extent of Schwann cell differentiation.

Identifier: GO:0014040
Synonyms: up regulation of Schwann cell differentiation; up-regulation of Schwann cell differentiation; upregulation of Schwann cell differentiation
Parent terms: is a regulation of Schwann cell differentiation; is a positive regulation of glial cell differentiation
Regulates: positively regulates Schwann cell differentiation
Aspect: biological process
Evidence codes: IEA electronic annotation

Genes annotated directly (1):
- LOC101748577 (uncharacterized LOC101748577): involved in, IEA
